Organism: Homo sapiens
Source: Rat Genome Database disease ontology annotations
Evidence codes: EXP inferred from experiment; HEP high-throughput expression pattern; IAGP association of genotype and phenotype; IEP expression pattern; ISO sequence orthology

Genes annotated directly (53):
- PSCA (prostate stem cell antigen): EXP from CTD PMID:28220687
- PRKAA1 (protein kinase AMP-activated catalytic subunit alpha 1): EXP from CTD PMID:28220687
- ATM (ATM serine/threonine kinase): HEP PMID:25069978; IEP PMID:29128564
- TFF1 (trefoil factor 1): disease progression, ISO PMID:29085807
- TFRC (transferrin receptor): EXP from CTD PMID:16733738
- ACVR1B (activin A receptor type 1B): disease progression, IEP PMID:32066878
- LCN2 (lipocalin 2): IEP PMID:19727808
- CCND2 (cyclin D2): IEP PMID:12133540 | treatment, IEP PMID:11552926
- CYBB (cytochrome b-245 beta chain): disease progression, IEP PMID:27048452
- CYSLTR1 (cysteinyl leukotriene receptor 1): treatment, IEP PMID:18571838
- SLC6A4 (solute carrier family 6 member 4): IAGP PMID:24720453
- HLA-DRB1 (major histocompatibility complex, class II, DR beta 1): IAGP PMID:16011982 | susceptibility, IAGP PMID:15833172
- ABCB1 (ATP binding cassette subfamily B member 1): sexual dimorphism, IAGP PMID:22001987
- MAPK8 (mitogen-activated protein kinase 8): IEP PMID:17643099
- TFF2 (trefoil factor 2): IEP PMID:15280409 | disease progression, ISO PMID:29085807
- MUC6 (mucin 6, oligomeric mucus/gel-forming (gene/pseudogene)): IEP PMID:15280409
- BIRC3 (baculoviral IAP repeat containing 3): treatment, IAGP PMID:11398794; IEP PMID:27282269
- CDH1 (cadherin 1): EXP from CTD PMID:19184424
- HLA-DQA1 (major histocompatibility complex, class II, DQ alpha 1): resistance, IAGP PMID:11860411
- MTHFR (methylenetetrahydrofolate reductase): susceptibility, IAGP PMID:20957490; IAGP PMID:23183616
- EGF (epidermal growth factor): treatment, IEP PMID:25051417
- ERBB2 (erb-b2 receptor tyrosine kinase 2): treatment, IEP PMID:25051417
- MIR222 (microRNA 222): IEP PMID:29227536
- IL33 (interleukin 33): IEP PMID:31320834 | severity, IEP PMID:31491552
- MIR155 (microRNA 155): IEP PMID:29250766; ISO PMID:28560185
- HMOX1 (heme oxygenase 1): IEP PMID:16100019
- MYD88 (MYD88 innate immune signal transduction adaptor): ISO PMID:28201999
- PTEN (phosphatase and tensin homolog): IEP PMID:26376616
- VIP (vasoactive intestinal peptide): ISO PMID:19906107
- CDKN1B (cyclin dependent kinase inhibitor 1B): EXP from CTD PMID:15138205
- PTPN11 (protein tyrosine phosphatase non-receptor type 11): susceptibility, IAGP PMID:19589142
- CXCL8 (C-X-C motif chemokine ligand 8): ISO PMID:17242461 | disease progression, ISO PMID:29085807
- EGFR (epidermal growth factor receptor): treatment, IEP PMID:25051417; ISO PMID:28473630
- IL1B (interleukin 1 beta): disease progression, ISO PMID:29085807
- CXCL6 (C-X-C motif chemokine ligand 6): disease progression, ISO PMID:29085807
- PDCD1 (programmed cell death 1): severity, IEP PMID:21562113
- TFF3 (trefoil factor 3): disease progression, ISO PMID:29085807
- IFNGR1 (interferon gamma receptor 1): EXP from CTD; IAGP from OMIM; IAGP from ClinVar PMID:10192386; 1 more
- GAB1 (GRB2 associated binding protein 1): susceptibility, IAGP PMID:17211494
- IL6 (interleukin 6): disease progression, ISO PMID:29085807
- DUOX2 (dual oxidase 2): disease progression, IEP PMID:27048452
- ACE (angiotensin I converting enzyme): susceptibility, IAGP PMID:28746216
- IL21 (interleukin 21): IEP PMID:17442980; ISO PMID:31383743
- CD1D (CD1d molecule): IEP PMID:26119195
- PTPRZ1 (protein tyrosine phosphatase receptor type Z1): EXP from CTD PMID:17030583
- CYP2C19 (cytochrome P450 family 2 subfamily C member 19): treatment, IAGP PMID:15691303; IAGP PMID:9867757
- F2R (coagulation factor II thrombin receptor): ISO PMID:24866378
- AICDA (activation induced cytidine deaminase): IEP PMID:23591766
- LTB4R (leukotriene B4 receptor): treatment, IEP PMID:18571838
- HLA-DQB1 (major histocompatibility complex, class II, DQ beta 1): IAGP PMID:16011982 | susceptibility, IAGP PMID:15833172
- HAMP (hepcidin antimicrobial peptide): treatment, IEP PMID:21757452
- SOCS3 (suppressor of cytokine signaling 3): ISO PMID:17405912
- IFNG (interferon gamma): disease progression, ISO PMID:29085807

Shown not to apply (2):
- CYP2C19 : no association, IAGP PMID:27706745
- ABCB1 : no association, IAGP PMID:27611887

Disease: Helicobacter Infections
Infections with organisms of the genus HELICOBACTER, particularly, in humans, HELICOBACTER PYLORI. The clinical manifestations are focused in the stomach, usually the gastric mucosa and antrum, and the upper duodenum. This infection plays a major role in the pathogenesis of type B gastritis and peptic ulcer disease.
Identifier: DOID:9008114
Synonyms: Helicobacter Infection
Parent terms: is a Gram-Negative Bacterial Infections
